Organism: Escherichia coli K-12
Source: Gene Ontology annotations
Aspect: molecular function
Evidence codes: IBA biological aspect of ancestor; IDA direct assay

Genes annotated directly (1):
- sstT (serine/threonine:Na(+) symporter): enables, IDA PMID:12097162; IBA

GO term: neutral L-amino acid:sodium symporter activity
Enables the transfer of a solute or solutes from one side of a membrane to the other according to the reaction: neutral L-amino acid(out) + Na+(out) = neutral L-amino acid(in) + Na+(in).
Identifier: GO:0005295
Synonyms: neutral amino acid:sodium symporter activity
Parent terms: is a amino acid:sodium symporter activity; is a neutral L-amino acid transmembrane transporter activity
